# Podocyte, Embryonic Kidney

Organism: Homo sapiens
Source: CellMarker 2.0
Tissue: Embryonic Kidney
Condition: normal

Marker genes (1):
- NPHS1 (NPHS1 adhesion molecule, nephrin): experiment (PMID 31303547)

Cell Ontology: CL:0000653
Papers: Generation of Human PSC-Derived Kidney Organoids with Patterned Nephron Segments and a De Novo Vascular Network. Cell stem cell 2019 (PMID 31303547)
